Relations of Homo sapiens DACT1 in MSigDB transcription factor motif sets, through Pathway Commons

DACT1 has its expression controlled by ATF2; CBFA2T2; CBFA2T3; CREB1; E4F1; ESRRA; FOXO4; HAND1; HNF4A; LEF1; MEF2A; MYB; MYOD1; NF1; REPIN1; RORA; RUNX1; TEAD1; UBP1.